Organism: Candida dubliniensis CD36
Source: Gene Ontology annotations
Aspect: molecular function
Evidence codes: IEA electronic annotation

Genes annotated directly (1):
- LEU42 (Leu42p): enables, IEA

GO term: 2-isopropylmalate synthase activity
Catalysis of the reaction: 3-methyl-2-oxobutanoate + acetyl-CoA + H2O = (2S)-2-isopropylmalate + CoA + H+.
Identifier: GO:0003852
Parent terms: is a acyltransferase activity, acyl groups converted into alkyl on transfer
